HCC1419
Homo sapiens, Enrichr library ARCHS4 Cell-lines

Set type: genes most highly and specifically expressed in a cell line or tissue across uniformly processed public RNA-seq samples
Resource: http://amp.pharm.mssm.edu/archs4

Genes (2394):
ADCY5, TIGD1, LIPM, PPM1J, COL28A1, RORB, RNY4P13, MEPE, SPOPL, SCGB2B3P, MTRNR2L12, ACADSB, NAT1, DPRXP3, DEPTOR, ZNF467, ATP1A2, UGCG, BNIP3P8, ZNF98, KRT18P4, THRB, S1PR3, SVOPL, BNIP3P10,
GPR22, STON1, THSD4, KCNH1, RET, H3C11, IRX4, DNAH7, NEK5, FDPSP3, WDR97, BBS1, EIF1AXP2, RNF114, KRT8P2, ASAH1, SLC68A2P, POLN, CFAP91, STKLD1, ZNF705EP, ZNF141, RPS7P7, MTCO1P27, PCDHGA12,
COLEC12, CCR9, MTCL2, FRYL, DNAJA4, COX6C, ATP6V1C1, EFS, CCDC40, GGNBP1, C1QBPP2, GDPD3, B4GALNT3, EPN2, TAF9P3, AMZ1, HDAC1P1, ZNF253, R3HDM2P1, TAS2R64P, CSNK1A1, LRRC31, CATSPERB, EGLN2, PTPRN2,
H3C3, MTND6P24, RPL13P12, FREM2, RHOXF1P3, WEE2, POU5F2, CTNND2, RPL31P58, TECRP2, REEP1, NCMAP, OR7E117P, PHEX, ANKRD46, PRB2, CYP4Z1, DEFB108B, DUXAP2, LAP3P1, CDC42BPG, MTRNR2L2, DEGS2, RPS20P31, TCERG1L,
PRDX2P3, CCDC6, NAT8B, MTSS1, BNIP3P24, MYO5B, KDM2A, ELOCP22, DNAH10OS, SUMO2P8, FAM151B, OR1L6, WNK4, DUSP10, PKD1L3, SNRPCP3, SLC2A3P2, GCNT1P1, MRPS6P2, CDK19, ZNF878, MIPEP, CEACAM7, SLC9C1, UQCRFS1P2,
GPR34, LONRF2P1, MTND5P14, MARK3P1, PCDHGC4, PNMT, GOLGA2P4, ACTG1P18, TMED10P2, GLRX5, TGM3, ZG16B, SPACA5, CPE, GSTT1, RRH, EXOSC4, TAS2R43, SLC40A1, RPL23AP11, PCDHB12, SMIM17, PDZD9, CXCL14, BCAS4,
CAMK1D, ENPP1, CIBAR2, GNAS, ACTR3BP4, GAPDHP36, EEF1B2P8, RNF113B, VNN3P, PLCH1, ARFRP1, COQ10BP2, CLCP1, SYTL3, TRIL, RPL23AP67, MFSD1P1, HEBP2, TWF1, KRT4, RPS9P1, CNBD1, CRAT, GLYAT, ZPR1P1,
LGI2, MAP3K13, PHLDB3, PBX1, MBOAT2, BRWD1, MTCO3P24, SPTLC2, FBP1, ZNRF2, ZNF329, EGR3, HGH1, SOX13, ACOX3, DBH, CCDC150P1, MLPH, BTC, ATXN1, PROP1, CHD6, KL, UHRF2P1, SYT9,
SPDYE9, GDAP1L1, SUSD4, EFCAB3, ALOX15B, LARGE1, NUDT4P2, H4C6, MRPS10P2, LRP2BP, TPD52L2, POU1F1, ZNF853, EIF4E2P1, BDKRB2, CGN, GSTA8P, RPL12P31, PRRG4, CNGB3, TMEM63A, PCDHGB5, CLMN, PIRT, REXO1L6P,
SYT1, ZNF85, HTT, ZNF681, PTPN5, TRIM2, AVIL, CACYBPP3, HMGN1P24, LONP2, BNIP3P25, TBC1D30, BPIFA3, NRBF2P5, LMOD2, BNIP3P26, ZNF844, SUSD3, CRIPTOP6, ELOA2, EIF4E3, S100A16, VN2R19P, PPFIBP2, MTND2P23,
SGSM1, WDR74, SCYL3, CBFA2T2, IMPA1P1, ZNF594, CDK5RAP3, RBBP4P2, EZR, PDGFD, BLTP2, ZNF880, CYP2G1P, FGD3, ASIC5, NRCAM, ELL3, ZNF568, KRT18P61, RIMKLA, EHMT1, XBP1, ZNF492, BRI3BPP1, PPP2R3A,
FUCA1P1, ARHGEF33, RPS4XP10, KLF4, KRT41P, TMA16P2, ATP1B1P1, STARD10, CACYBPP1, CD163, HSD17B3, PTCH2, RASA4CP, MTCO2P9, SRMP2, CLPS, PDZD2, CBX3P6, FXYD3, HDC, OR2A5, ZNF443, PRSS27, ZNF99, NDUFB4P10,
VSIG10, ZNF876P, CYCSP52, IQCH, ADAM18, PCDHGC5, RPL12P11, COMMD5, INHCAP, TSPAN16, SOCS5P2, SFR1P1, TBCAP2, NKX3-1, PATJ, PGM3, PPIAP10, MAPK6P3, MTRNR2L7, USF3, CYP4F29P, TVP23CP2, ZNF814, ABCG1, ST13P16,
TIMM9P2, RIMBP3C, KRT9, DEFB122, SNF8, RPS24P16, TTC6, KRT33A, BLK, SNX13, PCDHB16, EPO, RPLP1P11, LYPD6B, CLIP1, ZNF439, TFF1, JTBP1, SLC25A32, TGFB3, CYP46A1, RPS15AP10, HOXC11, GLIPR1L1, MTCO3P2,
SRP72P2, CBX1P2, NTAN1P2, PCDHA13, IL31, DUSP4, ZNF250, CRYBA1, USP41P, PCDHA2, NCOA1, AP1M2, OR2U2P, RPS3P2, ARHGEF38, CYP4B1, PDP1, CYP2A6, ZNF652, RNF139, NANOGP5, HGD, ATP13A5, PSMA2P1, CDKL5,
SLC10A1, CDC42EP5, ZNF808, ITPKC, CATSPERG, HSPB7, SAMD12, MTND1P32, CAP2P1, SALL4P7, CDC42P1, RPL23AP34, CAPN8, ATP6V0A4, MTND1P8, ZSWIM7, OR52W1, MIMS2, TTLL9, NXNL2, PRELID3BP7, KALRN, ELAPOR1, CCDC187, FAM177B,
LDLRAD4, DENND2D, BPIFB1, ALG1L2, HMGN2P20, MAGED2, KMO, TP53AIP1, CCNE2, PPP1R8P1, CDHR3, ZNF160, OR2A9P, ACOX2, AKR7A3, TPM3P7, LRRC37A3, PCDHGB2, NRK, NHSL2, HHAT, MCCC2, ZNF965P, RPL39P26, KIAA0825,
UBL5P2, FKBP1AP2, SNX11, AKR1C7P, CIPC, MTRNR2L3, LRRIQ4, PRB4, SIGLEC15, MCCD1, SACK1F, RAB5CP1, RPL6P12, ZNF737, TTC19, CROCC2, GARIN1A, CLDN4, TRAC, GMCL1P2, EIF5P1, CCDC125, BNIP3P17, GPER1, VAX2,
MROH1, MYZAP, UQCRBP1, EPHB3, PCCA, ERVV-2, ZNF415, LRBA, FDX1P1, COX5BP3, OR2A1, PUM2, ERMP1, H4C13, PLD6, VIRMA, POU5F1B, PCDHB10, GALNT3, FSBP, KLHDC1, C1QTNF3-AMACR, ENPP7P8, ST8SIA6, RPS2P44,
ZFP3, PBOV1, EEF1B2P7, ZMYND19P1, AIMP1P1, NEXMIF, UTS2B, DNAI1, ARMC3, PARD6B, SLC35F6, PADI2, CLOCK, ZNF704, SNED1, CRB3, STPG2, RHPN2, PRR13P1, GPR21, GK5, RNF148, BCAM, HECTD2, CACNG1,
CCNJP2, ASTN2, CASQ2, ENPP7P14, CTSA, NDUFAF4P4, PRRG2, KAT6B, ERP27, IKZF2, SAMD13, GRAMD4P8, IQANK1, PRICKLE2, SNRPCP11, RPL23AP70, PLK2, CRISP2, ATP8A2P2, SCGN, H2AZP3, TMEM161BP1, AKR7L, LIPF, PXMP4,
POTEKP, ABCC8, STRCP1, IGFL4, HSPE1P11, H3C1, ACOT6, SLC22A23, SCNN1A, RALGAPB, RALGPS1, TH, CRABP2, TMEM45B, CPEB2, OVOL2, TMEM229B, ABRA, BANF1P4, GATM, SLC9A2, CCL28, PSMD10P1, FBXL4, HSPE1P27,
ABCA12, RAD17P2, RUNDC3B, ARHGAP42P2, RPL21P8, KRT17P7, BDKRB1, KIF13B, NSUN7, SLC37A1, KIFC2, ADRB1, ARAP2, GATA3, MTND5P15, ZNF486, MTND3P2, LIMK2, PCDHB4, RPL5P13, CHMP4C, PSD4, OTOR, CDCA4P4, SYN2,
CLN3, HNRNPA1P68, SLC2A10, RPL17P25, PCDHA12, NUTF2P3, NDUFA3P2, BAALC, HSPE1P28, PLCB4, SLURP1, CRIPTOP5, ARHGAP32, MS4A14, PLA2G10, LNX1, AMZ2P2, MRPS18CP6, CLSTN2, THRSP, KCNK6, GPD1L, SLC4A8, RPL21P109, ZNF564,
SPTSSB, PER3, KCNMA1, FZD6, SNAP23P1, GAN, PLA2R1, EMP2, GSR, SPDEF, ST14, RPS3AP14, CADPS2, SPO11, MIEF2, BCAS1, NTAN1P3, BNIP3P39, H2AC10P, SCX, WFDC3, AKIRIN1P2, HCAR1, ANOS1, TMBIM7P,
CAMP, TRPV1, KCNK1, ACER1, LMO7DN, CDS1, ENPP7P12, FAXC, PNPT1P1, LIPH, BRINP3, BPIFA4P, TPSD1, NEBL, RNF144B, GSTM5P1, CLRN1, KDF1, GUCY1B1, PPEF2, PKHD1L1, GUCD1, OVOL1, MC5R, APPL1,
STX16, MTATP6P13, TAGLN2P1, DEFB132, SH3GL1P3, TBC1D9, BMS1P3, CCDC149, RPS15AP36, IQCF3, ERGIC1, CCL16, SLC2A4RG, ODF4, MTDH, HMGB1P19, POF1B, DBIL5P2, HNRNPA1P15, TAS2R50, LDHAP2, TAF9BP1, PCDHB7, TRIQK, RPL23AP81,
ARX, SPINT1, ANKRD34B, PDLIM3, HMGN2P23, ATAD2B, BNIP3P40, CCR8, GUSBP9, APBB2, BNIP3P27, LSM3P2, F7, AGR2, FCGRT, SYNGR1, HHIPL1, RPL7AP10, TMEM254, NUDT4B, SETP5, FAM25EP, DOP1B, CSTF1, HSPE1P26,
METTL21EP, TEDDM1, RPSAP72, ADIRF, TPPP, KATNIP, CXCL17, EPB41L4A, RIMS2, HADHAP1, ATP8A2P1, NXPH3, NLRC4, CA12, FCRL5, DNAI7, SCAI, TSC22D3, TFF3, SYAP1, PKNOX2, AGXT2, ZNF75BP, YPEL5, KRT27,
CSNK1A1P3, NCOR1, MTCYBP32, ASB14, TMEM87A, RAB15, H2BC10, SLC22A13, RSL24D1P8, ARSG, NUDT4, PRR5-ARHGAP8, INHBB, BAK1P2, PTK2, MLN, GLRX3P2, MPP7, HS3ST6, LAMTOR5P1, RPSAP32, NDUFAF6, SDHCP2, ZNF829, GRHL1,
ZNF730, SPRY1, NIPAL2, GRIK4, SYCE3, ARPC3P1, GPRC5A, ZNF570, MTATP6P19, SNRPCP14, PEX13, RTN4RL1, ATP2C2, ZDHHC8BP, HOXC10, GRPR, ZNF66, GRB7, GDAP2, EFR3B, SLC35A1, CRYM, ASCL2, GPR143, LRATD1,
ARL4AP1, PIGFP1, TCEA3, TAS2R12P, EVL, ATE1OSP, COL14A1, EFCC1, SLC25A47P1, SIPA1L3, SNRPCP13, GALNT6, RIIAD1, MYRIP, PHB1P13, TRH, RNF223, PBX3, MTRNR2L1, ZNF429, TCTN1, APELA, MTCO1P46, OR7E13P, ABHD16B,
TMEM192, ZNF257, RCC2P4, EPHA3, LYST, LSM3P4, RABEP2, KLHDC9, ADNP, IFITM10, ZGPAT, MSH4, TIMM9P1, SAMD11P1, TNFSF10, GUSBP4, TTC23L, AMY2B, CBX3P3, UOX, DDX18P5, FHDC1, PRDX3P4, MED23, ENPP7P5,
PRSS22, NXPH1, FITM2, MTRNR2L11, ZNF625, GCNT1, CMTM2, OR7E39P, IGSF3, RAE1, SLAIN2, ZFP2, CALCOCO2, CLIC3, S100G, TTI2, ID2, HMGB3P4, RPL35AP31, RGS9BP, RPS24P12, EFCAB6, IMPG1, PPP2R2DP1, SLC35B1,
LINC00674, CCSER1, ZNF732, RAB22A, YWHAZ, LRRTM2, TM4SF18, CICP4, TRAK1, OTUD7B, BBOF1, SYBU, SLC38A1, TMEM238, CFAP61, BIRC6, SERPINE3, ALCAM, PRKCH, CYP2B7P, IGLV1-50, CTAGE4, ZNF836, INTS8, FAM174B,
SPCS2P3, NKX2-3, CRACR2B, VIPR1, CSAD, CLDN7, SERTAD4, FAM110C, ATG12P2, MREG, MCF2L, GADD45G, PCDH1, IDSP1, TSEN15P2, KIF27, ATP6V1G1P7, H3P36, NTN1, RAB37, LHFPL7, OFD1P17, CCDC30, SULT2B1, LDC1P,
PRB3, ADAMTS15, HSPE1P13, TMCC3, FXNP2, FTH1P24, ZNF727, FA2H, TTC36, SPA17P1, MTND5P11, RNF212B, TOB1, SASH1, NANOGP7, OR7A19P, RALGAPA1, ZNF702P, TAS2R30, COX7BP2, ST6GALNAC5, OR2A14, ADAMTS17, OR5C1, MACROD2,
CDH1, OR2AO1P, THSD7B, OR11M1P, ELOCP21, SLC24A3, AMMECR1LP1, MTRNR2L5, MTRNR2L10, SLC10A2, SIX2, RPL21P40, ACKR3, GSTM5, RAC1P7, TMPRSS4, HS6ST3, HMGN1P8, PPM1L, MRPL57P8, ZNF587P1, TSTD1, MTND5P20, SERAC1, CEACAMP1,
SNRPCP16, AZIN1, ZNF433, ANGPTL1, ASNSP3, FAM209B, ARFIP2, DBP, SPICE1, SUMO2P14, PEX5L, KAT7, ZDHHC11, KRT18P31, IER5L, PSCA, IL17REL, DUTP2, FNIP1, SLC45A2, LMO3, OR2N1P, BAMBI, VPS28, COX6CP14,
HSPA8P15, PIP, CDYL2, ANK3, TMEM191B, ZBTB46, MAF1, RBBP8NL, OR2H4P, LFNG, SAXO2, IL1RAPL2, HMGB3P9, SYDE2, CLEC4E, CTSO, OR6M1, RORC, EFCAB8, SPDYE11, FAM86HP, ZNF320, MARVELD3, ARMC2, RBM47,
PCDHGA9, CTAGE15, CIART, ERBB2, TSHZ2, NTN5, RFX6, MB, CDH12P2, TBX3, LDHAL6A, MTBP, IL6ST, UTP23, TMC2, CA8, VSTM2A, TRAPPC3L, GPC3, CEACAM16, KCNJ13, CCDC191, ANGPTL7, OR9Q1, FCF1P5,
KCTD6, TMPRSS11D, ACVR2A, GHR, HTR2A, TMPRSS11CP, SHROOM2, LRTOMT, TPRX1, LONRF2, RPL21P54, GAPDHP42, PRR15, B4GALNT2, PDK3, PRB1, ZDHHC11B, MINAR2, OR2J2, TESMIN, TAS2R19, SLC12A1, NDUFS5P1, C17orf58, PLLP,
SLC2A13, LRRN1, TDO2, IGSF22, RAB27B, ARFGEF3, OTUD4P1, HSPE1P25, FSHR, RAD51AP1P1, NDUFB9, MAPK10, ZNFX1, RPL31P20, YIPF4, ASCL4, CEACAM5, KIAA0040, ZNF624, DAOA, ZBTB8OSP1, FTLP6, IRX5, SNRPGP18, DUTP1,
KRT15, SNX29, SLC25A39P1, ESRP2, TMEM139, TMEM63C, GARNL3, SUPT4H1P1, HIGD1AP8, P2RY14, NAAA, EEIG1, SLIT1, ANKEF1, RPL30P2, DDI1, H2BC6, STARD3, EIF4BP2, EEF1DP4, KRT17P5, PIK3R3, P2RX4, DUSP16, RPS16P5,
SLC25A2, CAMSAP3, PCDHAC1, SUDS3P1, ZNF229, ATPAF2, RALGPS2, ZNF418, MMEL1, ANKRD20A11P, EVX2, SLC2A3P4, ZNF43, PLAAT3, ATP13A4, FBXO15, DERL1, MMP25, ENPP7P4, TLK1P1, PHC3, TC2N, WDR49, ZNF93, ZSCAN1,
DNAJA1P6, CFAP69, PAIP2B, RNF11P2, CILK1, ANXA9, FAM106DP, PPP1R1B, TAS2R63P, ATP4B, SERTAD4BP, ZNF605, SUGT1P3, TBC1D32, PCDHGB6, ALDH1A3, DLL1, MED9, NUDT19P5, CDKL4, LARP1P1, FMN1, POU5F1P4, ZNF534, CRACDL,
TMEM178A, LYPD3, TMEM106B, VN1R80P, HLA-Z, MTND4P32, TPPP3, YBX1P8, ATRNL1, CYP4Z2P, OR2U1P, MRPL53P1, GUCY1A2, FDPSP7, ATOSA, COL10A1, FAM204BP, POC1B, E2F5, CFAP47, MMP21, RNF103, PNLDC1, HSD17B14, STMND1,
ANKRD30A, DISP3, DNAH10, OR5BA1P, FDPSP4, RSPH1, MAPK15, PPP1R26P1, CYP4F23P, FAM86MP, BOLA2P3, YRDCP1, ADGB, SPAG1, ASB17, ABCC5, GNRHR, RPS3AP39, ZNF709, CBLC, SEPTIN12, MFAP3L, GAPDHP52, LRRC26, ARHGAP24,
CCDC160, WBP2NL, SHANK2, CDH17, ARFGEF1, TJP3, PRELID3B, RELL1, ROPN1L, RABEP1, TRPM2, OR2B3, RPL36AP29, TSPAN13, FNTAP2, UBE2Z, ZNF251, CFAP100, ZNF347, MUCL1, GPR52, MTND5P19, TMEM144, PLXDC2, RSPH3,
ZNF91, SREBF1, MIA3, OR7E22P, DDX18P1, PPP1R3D, RPS3AP2, PCDHB17P, NRSN1, CTAGE6, RASEF, OR7A17, CYP4F35P, RPL3P1, AP1G1, ZNF626, RNF19A, H4C4, NUGGC, MARK2P4, CYCSP34, SPEF1, TOX3, TOM1L2, TAS2R42,
LMX1B, MTCYBP28, KRT25, GPR160, C5AR2, PITPNM1, EDDM3CP, H2AC14, LRRC24, CDH10, KLF8, BNIP3P42, SLC25A16, IGFBP2, ENO4, CSKMT, ZNF804A, ZNF460, ZMAT1, NHERF1, TAS2R31, ANKRD30BP1, IRF5P1, PPP1R3B, PTPN2P1,
LDLRAD1, LRTM2, XPNPEP3, RCAN3, KRTAP5-10, NDUFA5P10, P2RY2, RMND5A, NXF5, TMEM184A, STX16-NPEPL1, HNRNPA1P36, SLC25A6P3, PA2G4P4, FAM135B, TP53I11, MTMR12, ANKRD50, ZNF723, PATE2, KCTD9P5, GRHL2, ZNF491, ARF1P2, CISH,
ANKRD22, SMIM35, MYH14, TLR5, RGS22, PPM1K, ZNF557, MTND5P24, IQCF1, SLC7A8, FBXO36, QRSL1P3, CIB4, LRIG1, KRT18P63, ATP2A3, STAU1, CMYA5, ATG16L2, RGR, H4C16, RHOT1P2, RC3H2, TMCO2, MAP7,
EXPH5, TSSK5P, RANBP3L, MTND5P18, DDX27, ATP6V1G1P4, NLRP2, LRRC14, SLC10A5, SACK1A, PLPP2, MAP9, MRPL13, PLAAT2, MTHFD1P1, H1-5, MRPL27, SCGB2A2, RAB6C-AS1, CT62, ATP6V0E1P1, RPL34P18, SOWAHA, PHB1P12, H4C8,
TAS2R20, WWP1, FOSL1P1, PHF20, BNIP3P33, ADGRG4, ZNF879, DCAF10, PDCD4, KCNK15, GPRC5C, ZNF223, RABGAP1, NT5CP2, MTRF1LP1, RASSF10, RPL7P14, TMC4, HIGD1AP17, COL6A4P2, ERBB4, SEPHS1P1, REC114, PROB1, FGFR4,
UGDH, CASQ1, AFF3, MIX23P3, PDGFB, PPP1R16A, PRSS8, YBX1P7, RPL21P121, ZNF652P1, VCPIP1, SNX18P13, CCNG2P1, RAB17, AVL9, SPOP, TMPRSS3, OXR1, NDUFB1, XYLT2, ZNF750, POU2AF3, KLF17P1, OR1Q1, RHOT1P1,
VN1R84P, RPSAP1, IL17RD, ZNF20, FANK1, DALRD3, FCRL1, GALNTL6, IQUB, TCAF2, LEKR1, H2BC14, MUC6, GRM4, KSR2, GCNT7, NUMA1, ADORA2B, BMS1P17, UPP2, BIK, H2AC9P, ASB15, CREB3L4, SYTL2,
SYF2P2, MINDY1, ENPP7P10, TRMT9B, GJA6P, MZT1P1, WIPI1, EIF5AP3, HMGN2P35, CPLX4, LRRN2, ZG16, AGO2, RETREG1, REPS2, FHIP1A, DAPK2, TACSTD2, NPM1P30, ARHGAP39, SHROOM3, HMGB1P7, RPL21P50, ADAM32, ALDH8A1,
PAFAH2, OPRM1, H2AZP4, KRT7, ST6GALNAC2, FLCN, RSU1P3, BCL3, PLEKHS1, DCD, SRMS, FTLP14, TSPAN12, MTND4P10, POU5F1P5, H3C6, BPIFB5P, PGAP3, UPK1A, C1GALT1P1, PPIL6, ZNF252P, SPACA3, HOXC12, FAM47E,
ALMS1P1, NAPA, FAM91A1, ZNF849P, KREMEN1, CYCSP4, PHB1P2, GPR68, FARP1, CXADRP3, SUMO2P19, TMPRSS11GP, OR2A42, SUCLA2P3, GAPDHP51, ZNF833P, NDUFB4P3, MRPS10P1, EFNB3, ZNF823, NIPAL3, TP53TG5, CLCNKA, CYP2A7, PRODH,
CRACR2A, ZNF571, MYO5C, CCNP, GPR171, GPR137C, KRT18P68, RPL7AP26, CSMD3, NT5C1B, CERS6, CECR2, CBLN2, GREB1L, ANO1, H1-3, UGT2B17, ADAD1P2, SOX2, RPL19P14, RPL29P14, GNA14, PRELID1P3, ARRDC1, YBX2P1,
FRG1KP, RPL34P21, ADHFE1, ARFGEF2, RASD1, NIBAN1, COL9A2, RYKP1, KIF16B, XKRX, PLEKHG6, SPEF2, RPS15AP6, LINGO4, SLC7A13, MTND2P11, IMPA1, CCDC110, RGS11, NAT8, GPR137B, RNF133, PDHA1P1, RPS21P4, SSPOP,
SPINK8, DNAI4, GCOM1, MSTN, TRAPPC9, ATP5PBP1, TNRC18P1, OSGIN2, TNPO1P1, PWWP3B, EFHD1, PIGFP2, TMEM210, USP53, NIPA2P4, MN1, TMPRSS2, ATP5F1E, RPL34P34, NUFIP2, ID4, ARGFX, KRT19P2, CCL3L3, ZNF556,
SERPINI2, SAMD10, GAPDHP62, ENO1P3, SEPTIN7P1, CFAP99, RMDN1, BICDL2, HMGB1P14, TMEM150C, ZNF572, KCNS2, ZFTRAF1, FABP12, TMEM125, CILP, PDZRN3, MICA, BLTP1, CERS3, MYLKP1, SECISBP2L, AGR3, KCTD9P1, FAM204CP,
CCDC172, SIGLEC9, RPL30P13, OR1K1, OR2J3, POTEH, GAPDHP16, UBA52P5, SUCLG2P4, SRSF9P1, RAD17P1, STON1-GTF2A1L, CD27, ADAM21, MYL12BP2, HEATR5A, RAB6C, HEY2, OR2C1, NPM1P19, GARIN1B, FNBP1L, ASAH2B, ANKRD30B, RPL7P52,
ZACN, TAC4, ZNF785, GRB14, PRORY, CTAGE3P, DOCK9, SFTPA2, HSFX1, ALDH2, PHACTR3, RNF11, CD160, COX6B1P6, DCAF13, ASPG, ABCC12, ARSH, MTND6P32, ARG1, TRIB1, HOXD8, LYPD6, TTC39A, SUSD6,
HS3ST2, INSR, SLC30A4, NDUFA8P1, KRT223P, RHOD, FEM1AP2, METTL21AP1, SEPTIN14P2, RNF112, CASZ1, SPNS2, ITGA9, SECISBP2, DACH1, RBM11, SYNE4, BLACE, NAALADL2, GCNT2P1, ZNF440, KRTAP5-11, AK4P4, LRRC38, MEMO1P1,
OTOP3, FBP2, SMIM18, RPL13P4, MUC2, CYP4A22, NUCB2, YTHDF1P1, PCLO, MTRNR2L8, ZNF264, CD24, BMP7, ZFAND1, PDCL3P4, RPL23AP36, PCDHA10, PRSS48, ZNF577, B3GNT7, MTCO2P19, ZSWIM1, MTND5P2, CFAP144, AK8,
NELFCD, ZPBP2, MTND1P21, SPINT2, KCNJ9, TWIST1, TACR2, HMGB1P41, SLC35A3, RIMS1, AMD1P1, NECTIN4, ZNF354C, CLEC18A, ZNF718, TSNARE1, SLC12A2, RBM24, MAB21L4, NCALD, GRAMD2A, TPTE2P5, SPDYE8, ENPP7P11, CIAO2AP1,
HMGB1P16, RAB11FIP1P1, HIGD1AP16, TCP10L, THAP12P2, CNTNAP3P1, ANKRD30BL, PTK6, ANKRD20A5P, TMEM67, ECT2L, KNOP1P2, OR2A2, TP53RK, RBP2, ZNF540, PCDHAC2, EIF4A1P11, PTGER3, RIDA, KRT28, EPN3, CACUL1, MTND5P8, HMGB3P14,
AADACL2, ADAM20P1, ASPA, IMP3P2, RGPD5, BICDL1, MTND2P2, FAM110B, KARS1P1, PHB1, PPT1, ZNF354B, MTND5P30, SEC16A, SDHCP3, VTCN1, NDUFAB1P1, POLR2K, FDPSP5, IRF6, CYB561, TPRXL, VPS13B, SSBP2, SUCLG2P2,
GSTO2, TEX35, PRH2, ZNF675, TULP4, TTC21A, RPL23AP85, LYZL4, GUSBP3, MIEN1, CIBAR1, FCF1P8, VWA5B2, OR2A12, BPTF, CTSD, GALNT7, ILDR1, ADAMTS19, SCGB1D2, CFL1P5, RPL23AP33, PCDHGB8P, METTL25, KCND2,
C1QTNF3, SYCP2, HOXD3, TRIM26BP, METTL15P1, MBOAT1, CITED4, AKR1C8, EIF3H, DDX25, ZNF793, SLC46A3, NBEA, CYCSP38, HDAC11, RPS3P1, ZNF541, H2AC16, TSPAN1, H2BC3, COBL, MGAT4EP, RPS27P16, ZHX1, DYNAP,
NIP7P3, RPL7L1P12, RBM12B, ZNF528, SLITRK6, ARFIP1, TYW2, CTAGE8, TAS2R14, POM121L7P, CGNL1, CCR3, VN1R17P, CBX5P1, PMS2P11, CPEB3, TFAP2A, CALML5, ZBTB32, DNAH5, RPL7L1P2, HLA-DPB2, RPS29P22, LURAP1L, ZNF7,
RPL12P44, EPHA10, GOLPH3, GSTM3, YPEL3, ZNF763, BARX2, ENPP5, MATN2, CPLX1, ICA1, FGD4, TTC3, DCPH1, PTP4A1P2, TMEM86A, CACNA1D, HTR1DP1, ANKUB1, PAICSP6, INSYN2A, CYP17A1, RBM39, ZDHHC20P1, LDHC,
CES5AP1, TINCR, BTF3P12, MRTFB, ADAM20, EAF2, BSCL2, OR2A3P, ZNF517, TMEM238L, VENTXP6, MEP1B, MTND4LP24, USP17L7, UGT2B15, GPR157, SELENOW, SLC16A8, RPL17P17, ZNF33BP1, HTR2B, RPL5P11, PCDHGB9P, ZNF689, HENMT1,
SLC22A14, SHOC2, INPP4B, TMEM14EP, SLC15A2, HNRNPA1P14, SARAF, SPECC1L-ADORA2A, ERVV-1, DEFB109D, TNFRSF19, SLC1A4, DNAJC5, SYNJ2BP, PCMTD2, CA1, CCDC159, SNRPGP4, FZD3, MTND5P26, ZBTB7C, HSD3BP5, ELF3, THNSL2, TMEM65,
C2CD4A, RPL23AP92, PHOSPHO1, HMGB3P2, CAPN9, EIF4A1P8, CTTNBP2, RAB19, CYP51A1P3, C1QTNF9, HNRNPRP1, RHOV, MGAT4A, AK9, SLC6A21P, FER1L6, NDUFAF4P3, NCKAP5, ARHGAP8, ZNF135, OLA1P1, RAB25, GOLGB1, LRRK2, KIF12,
B3GALT2, ESRP1, PLEKHD1, ZNF209P, TPBG, MOCS3, MMRN2, IQCJ, GAL3ST2, HOXC13, ARL1, PRLR, CAMK2N1, MYB, RPL6P7, OR2A7, OR2AE1, DNAH12, SIX1, RPL8, ZNF404, ENSAP1, BSPRY, DIP2B, PARM1,
GSTA3, TOP3A, CISD1P1, SCAND3P1, DYNLRB2, ART1, RPL35AP23, CRELD2, LIME1, MS4A7, NR2E3, RSPH10B2, LRRC37A16P, BCL2, BLNK, CFAP43, ACOT4, S100P, NIFKP3, GARIN6, RPL36AP48, VN1R83P, DDX3P1, PTPN1, REXO1L1P,
MTRNR2L4, KRT19, PPP1R11P2, CYCSP2, DENND1C, PIK3IP1, FSCB, NSMCE2, ECM1, FBXO32, KRTAP1-3, RRM2B, SGK3, STK3, PCDHA3, HMGCS2, MSANTD1, SHISA9, RTF2, KLRB1, TTC3P1, THEM6, LTV1P1, ZNF29P, PLGLB2,
BNIP3P16, SDC1, DUSP5, CCDC154, SLC33A2, GREB1, KCNU1, HMGN1P12, OOSP1P2, TCAP, ADGRV1, RPL7AP65, CFAP92, ATP8A1, ENDOU, NDUFA3P1, GRINA, PROM2, TAS2R13, ERBB3, POM121L6P, OR7E47P, ATP9A, PNPO, ESR1,
ELOA3P, MTND4P11, SMIM5, EFHC1, HIGD1C, KLRG2, CCDC188, PCDHB18P, OR2G1P, PTGES3P2, ADIG, CIB3, SDCBPP1, ZNF34, ELF5, OR2A13P, PAX4, RGS9, TEKT5, WARS1P1, CYP2J2, AIG1P1, ZNF726, TMEM62, PTTG3P,
RPS20P15, MDGA2, UBE2V2P4, CACNG4, RARB, EEF1A1P31, SNRPEP9, MPV17L, PLCG2, LRATD2, ACOX1, ZNF799, AKAP10, KCNS3, ESRRG, EPS8L1, VPS13D, PGAM1P6, ZNF506, ERVW-1, PATE4, H2BC9, DRC3, ARHGAP10, CDC42EP3P1,
H2AC21, SMCR8, DPM1, ARGFXP1, SPECC1, DDX55P1, MACC1, PROX2, SEPTIN7P3, FAM218A, PCDHA8, ABCC11, GLYATL3, CDC50B, CRYBB3, CYP2T3P, WWP1P1, SIX6, RBPMSLP, LRFN2, CDK4P1, TATDN1P1, ATP5MKP1, TACC1P1, SLC35G5,
RPL23AP90, MISP, CFAP44, ZNF552, DLX3, RPL23AP51, CLDN20, CLDN34, MTCYBP3, IMPG2, TMEM232, AZGP1P1, ZNF875, ZNF299P, CA2, HOXC5, ANKS1B, SULT1C5P, OR1L4, IL12A, RPL13AP6, HEATR4, ZNF555, RWDD4P1, H1-4,
LYZL2, PRR15L, BNIP3P29, CD164, RAB3D, ENTPD8, RPS23P10, TMTC2, BTBD10P2, CEACAM3, OR2P1P, LRIT3, PCDHB19P, SYNPO2, FAM20A, CBX1, ZNF317P1, SLC52A3, ST6GALNAC4P1, ARHGAP29, PDK2, PCDHA11, SHARPIN, RAB11FIP1, CAPN13,
TDRP, RPS2P41, MRPL40P1, REST, MAB21L2, FOXA1, B3GALNT1, CHIAP2, CEACAM6, MZB1, H3C7, CA3, UGT3A2, RPL36P2, BRD7P4, MTND1P9, GRIFIN, WDR26, ZNF16, AQP2, RPL7P39, PLIN1, CCNL2P1, ALDH3B2, RPSAP16,
FRS2, TRIM60P18, KIAA1671, TATDN1, SLC66A3, PTH2R, RAD21, VAV3, RHOB, TFAP2C, CPSF4L, DHX58, MMAA, OTUD6B, SIDT1, TPD52, FAAH2, SUSD2, IQCK, MTAPP1, KRR1P1, DDX11L16, RPS24P14, FAM209A, TBATA,
DPY19L4, CADM2, KRT18P37, PM20D1, ALG1L3P, CCDC190, LHFPL5, CRISP3, NUDT19P4, KRTAP5-2, PLA2G12A, CRIP1, RPS15AP16, SEMA3E, VN2R17P, OVCH2, RNF224, ZNF431, JAKMIP1, USP29, DUTP7, RERG, SELENOP, ATP8B1, RPS15AP3,
CHCHD4P5, MTND5P27, RPL6P8, ACSS1, PSMA2P2, ZSCAN18, POLR3GP1, PNPLA7, PCDHB14, ATP6V1G1P6, GCSAML, GPR18, MYO6, OR2C3, CD9, MAL2, ULK2, FAM228B, SEC13P1, HHIPL2, CPNE3, NLRP3P1, CRIP2, TTC9, IGFBP5,
AZGP1, IQCN, HMGB1P23, GABRD, HSF5, HELZ, ATP5PBP5, NCBP2L, MAN1C1, BCKDHB, SACK1B, ILF2P1, CA5B, FABP9, H2AJ, CDH26, PCDHB9, ITIH6, ZNF682, ARHGEF37, BTF3L4P1, HMGN1P33, XKR6, MID2, IPO5P1,
CICP10, SHISA2, IL20RA, C4BPAP2, TCAF2P1, ZNF729, H3C8, GPR27, SMIM14, HSD3B2, UBR5, SERBP1P6, RNF152, RBMX2P1, ZNF725P, MTATP6P27, GPR79P, SNX16, CRISP1, ANAPC10P1, PCDH17, NDUFB5P2, CLDN3, SLMAP, PREX1,
IFT140, MTRNR2L13, PLA2G4F, VN1R5, ZNF442, P2RY6, ARHGEF35, MSMB, BMP2KL, TTLL7, SMIM22, KIAA1549, ZNF773, CEACAMP5, CACFD1, ARHGAP42P1, TRPS1, GPR183, CLCN3, FAM117A, HPX, NUPR1, MKRN5P, GUCY1A1, NEK11,
OSR2, MTND2P40, TP53INP1, MARK2P8, NDUFA9P1, RPL12P29, TAS2R15P, CCDC170, SLC10A5P1, ZNF217, RPL18P10, VMAC, TAS2R46, TMTC3, KLHL38, UBE2D3P2, MTND4P34, UAP1L1, TIAM1, MYCN, HID1, TRIM3, PTTG1P1, FUT9, MTRNR2L6,
EIF5A2P1, RPS26P34, CFAP45, MTCO1P28, IRX2, POGLUT2P1, POU4F3, LRP2, NANOGNBP2, RPL7P26, GABRA1, HNRNPDLP2, RPS20P22, FUT8, DND1P1, MFSD6, RPS6KA5, PPP1R42, CREB3L1
